Gene list: GOBP_RADIAL_GLIA_GUIDED_PYRAMIDAL_NEURON_MIGRATION
Species: Mus musculus
Database: MSigDB 2026.2.Mm, GO biological process
Description: radial glia-guided pyramidal neuron migration
Exact source: GO:0140650

Members (6):
- Disc1 (disrupted in schizophrenia 1)
- Mest (mesoderm specific transcript)
- Foxg1 (forkhead box G1)
- Adat2 (adenosine deaminase, tRNA-specific 2)
- Zmiz1 (zinc finger, MIZ-type containing 1)
- Adat3 (adenosine deaminase, tRNA-specific 3)
